# Wilms Tumor

Organism: Homo sapiens
Source: miEAA, HMDD precursor

microRNAs (3):
- hsa-mir-193a
- hsa-mir-195
- hsa-mir-34b
